# hsa-miR-489-3p

Organism: Homo sapiens
Source: DIANA-TarBase v9

Targets supported by HITS-CLIP (447):
ANAPC13, CXXC5, UGDH, NFIL3, ENSG00000255872, SPECC1L, GNS, PUM1, POLA1, MRPL3, EWSR1, USP34, DORIP1, DENND4A, FLNA, PIK3R4, PSMD7, TBC1D23, UBA3, SPTAN1, ATRX, ZMYND19, AGAP1, CLTC, ANXA7,
TRIM28, XPO7, ROBO1, UBA2, XPO1, C17orf58, GRIN3A, ZNF652, UTRN, WARS1, KDM5B, SYNCRIP, GCFC2, DDB1, RAB8B, CCND1, GNPTAB, ENSG00000285625, CCNB1, AMIGO2, ERP44, ELF2, TUG1, RAD50, CNOT6L,
STON2, TP53BP1, TRPC4AP, ITPRID2, FAM91A1, UBAP2L, CLIP1, DNAJB1, ENSG00000283782, WDR47, HEATR6, PRKAA1, SAE1, TSC22D2, SMURF1, RPS16, SIKE1, RBBP7, NUP205, HSPB1, RAB23, UBXN7, ICE2, SUPT4H1, MED13L,
FNDC3A, SCD, SRM, FDFT1, ASPM, FAAP24, DNAAF9, SEC24A, ARCN1, NR6A1, IRS2, STARD10, PRPF8, ARK2N, TUBB, COQ10B, PLRG1, TMEM63A, ENSG00000256500, SHC4, SPIRE1, CSDE1, ITSN2, BMI1, MAPK6,
IARS1, MDH1, VPS13B, MEF2A, RTCA, HSPD1, MRTFB, HNRNPF, FEM1B, AKIRIN2, FAF2, CTSD, RPRD2, AQR, H4C5, RBMS1, DTNB, STAT3, MAPK14, STX12, DDX1, XPC, UNKL, GDI1, FZD3,
MAP2K4, GLS, PYCR2, NOC3L, ARF1, AMY2B, PSMD1, PAQR3, SEC13, MSI2, TNKS, FBXO4, MAP2K1, LDHA, KLF4, ZMYND11, KLHL5, RBM14, ERBIN, HUWE1, PKD2, DYNC1I1, AKAP11, SMARCA2, RAB3A,
IDH3G, TRIP11, MDM2, LRPPRC, SPOP, MAP4K4, CACNA1D, BCL9L, PARD3, RBM12, STAM, ENSG00000266086, MFN2, RGPD6, ATP6V0A1, MRPS30, GPCPD1, ATF7IP, METTL3, PAXIP1, MDN1, NUP160, LRCH3, PSMC2, FBXO28,
ZNF608, BRD4, ATN1, PDS5A, ZBTB33, USP32, AGPAT5, SS18, PAN3, PITPNA, BRD3, RAP1GDS1, TTN, SLCO3A1, DOCK8, RGPD5, UBR4, B4GALT3, CMC2, PTBP3, MSL2, NCAPG, PLCB1, TIPIN, SON,
SPIDR, NEO1, QARS1, ASAP1, BLTP2, THAP7, C5orf24, TASOR, SPECC1L-ADORA2A, SF3B1, ENSG00000255835, SFMBT2, SPIN1, HAPSTR1, ENSG00000250644, ING2, PRKDC, BTAF1, TMX1, UHMK1, COX6C, SEMA3B, ARL5A, REV3L, VTA1,
TNKS2, PDS5B, CELSR2, SRSF1, PIK3R1, CHAF1B, HMGCS1, CSNK2A3, RLIM, VRK1, SF1, DNAJC13, MAGT1, PLXNA3, TET2, UBE2G1, MYBL2, PTPRF, ZNF574, CNOT6, CNTD1, SPATS2L, TRIP12, PDE7A, FASN,
RBM14-RBM4, GDI2, DNAJB9, CDC42BPB, KDM5A, SGPP1, CHD6, IPO11, UBAP1, NRCAM, POLR2B, STX16, STX16-NPEPL1, MPRIP, ANKRD17, VDAC1, RAD21, RPSA, PI4KA, RAN, NLRX1, STK40, ARPC5, DDAH2, GNB1,
RIOX2, ATP2B1, SALL4, BRD2, MAT2A, SLC25A5, B3GNT2, MACF1, SUPT20H, PPP1R12A, SRSF7, PPID, ENSG00000285897, PBXIP1, DICER1, SCAP, JAG1, CDK5RAP1, RAB3GAP1, MAP1B, GPAA1, SRPK1, USP45, UBR2, MTREX,
SUGP2, HIPK1, TNPO2, DYRK2, GNAI2, NUP188, HSP90AA1, ENSG00000288699, DYNLL2, ZNF354A, ZRANB1, ACTN1, PHF12, THUMPD2, RANGAP1, NOTCH2, PPM1A, FBXW11, TRIP6, PLK4, ERCC6L2, EIF3A, CTCF, FUNDC2, ATP5MC3,
SYCP2, CNST, ZFHX3, PTPN13, ENSG00000283228, DSP, TRIOBP, ENSG00000289694, LRRC41, DPP8, ALG10B, SNN, RAF1, SNX3, FAM241A, OGA, BIRC6, PPP4R3B, RPRD1A, SCRN1, PALS1, RBM12B, EIF4G1, NCOA3, EIF2S1,
CANX, SLC39A9, TRPS1, ZFP36L2, PNISR, ZMYND8, PRRC2C, WDR89, FAM120A, DHX15, GPRC5A, NUMB, TMEM64, MYL12A, RPS24, CDH11, GATAD2B, PKP4, RANBP2, WEE1, GARS1, MAFG, PRIM1, PTK2, EEF2,
ARPP19, EGR3, GTF2A1, RHOC, TXNIP, AMMECR1L, ATG4D, VCP, NIPA2, IQSEC1, UBE4A, PGM3, ARHGAP35, BORA, ZBTB38, NCAM2, SHOC2, TCF7L2, SLC38A2, DDX5, LIN52, TSC1, CLU, MBTD1, CDK2,
ILKAP, KCNC3, AKIRIN1, RAB26, PDLIM3, DIP2B, SMU1, UNC50, IVNS1ABP, ARID4A, SRGAP3, NPC1, NCOA6, GFPT1, BTBD7, ILRUN, ENSG00000290230, RO60, HECTD1, SEC16A, STC2, BTBD3, DHX36, JAK2, EIF2S3B,
RPS14, BCL7A, GTF3C2, UBE2I, BCL9, LPIN2, CDC42, DST, ZZEF1, TMF1, CPNE3, IRF2BP2, GRK2, UBE2K, PTP4A2, KIAA1217, TRIM33, TRNT1, LMNB1, RAB14, CCNG1, FAT1

Targets supported by HITS-CLIP, PAR-CLIP (1):
IGF1R

Targets supported by PAR-CLIP (4):
APPBP2, UBE2Q2, FMR1, RRAS2
